Organism: Mus musculus
Source: miEAA, GO Annotations indirect mature

microRNAs (79):
- mmu-miR-302a-3p
- mmu-miR-295-3p
- mmu-miR-1894-5p
- mmu-miR-331-3p
- mmu-miR-339-5p
- mmu-miR-1a-3p
- mmu-miR-136-5p
- mmu-miR-291b-3p
- mmu-miR-222-3p
- mmu-miR-181b-5p
- mmu-miR-486a-5p
- mmu-miR-23a-3p
- mmu-miR-466m-5p
- mmu-miR-20a-5p
- mmu-miR-26a-5p
- mmu-miR-466f-5p
- mmu-miR-214-3p
- mmu-miR-216a-5p
- mmu-miR-344e-3p
- mmu-miR-18a-5p
- mmu-miR-494-3p
- mmu-miR-3073a-5p
- mmu-miR-615-5p
- mmu-miR-335-3p
- mmu-miR-377-3p
- mmu-miR-152-3p
- mmu-miR-343
- mmu-miR-17-5p
- mmu-miR-374b-5p
- mmu-miR-143-5p
- mmu-miR-466j
- mmu-miR-365-3p
- mmu-miR-706
- mmu-miR-29b-3p
- mmu-miR-425-5p
- mmu-miR-144-3p
- mmu-miR-148a-3p
- mmu-miR-3473c
- mmu-miR-590-3p
- mmu-miR-26b-5p
- mmu-miR-1192
- mmu-miR-23a-5p
- mmu-miR-15a-5p
- mmu-miR-19b-3p
- mmu-miR-3086-3p
- mmu-miR-10b-5p
- mmu-miR-873a-5p
- mmu-miR-698-3p
- mmu-miR-466h-5p
- mmu-miR-301a-3p
- mmu-miR-687
- mmu-miR-221-3p
- mmu-miR-665-3p
- mmu-miR-205-5p
- mmu-miR-874-3p
- mmu-miR-291a-3p
- mmu-miR-669m-5p
- mmu-miR-297a-5p
- mmu-miR-3473a
- mmu-miR-19a-3p
- mmu-miR-217-5p
- mmu-miR-302d-3p
- mmu-miR-344d-3p
- mmu-miR-696
- mmu-miR-369-3p
- mmu-miR-503-5p
- mmu-miR-3072-3p
- mmu-miR-294-3p
- mmu-miR-499-5p
- mmu-miR-10a-5p
- mmu-miR-1952
- mmu-miR-495-3p
- mmu-miR-692
- mmu-miR-223-3p
- mmu-miR-410-3p
- mmu-miR-21a-5p
- mmu-miR-466q
- mmu-miR-568
- mmu-miR-30e-5p

microRNA set: negative regulation of cyclin-dependent protein serine/threonine kinase activity (GO:0045736)
